fatty acid β-oxidation (unsaturated, odd number)
Homo sapiens, HumanCyc, ConsensusPathDB

Genes (3):
ECI1, ECI2, EHHADH
